Organism: Danio rerio
Source: Alliance of Genome Resources disease annotations
Evidence codes: IEA electronic annotation

Associated genes (1):
- actl6b (actin like 6B): implicated via orthology, IEA based on ACTL6B (Hsa)

Disease: developmental and epileptic encephalopathy 76
A developmental and epileptic encephalopathy characterized by early-onset, usually refractory, seizures, severely delayed global development, hypotonia, peripheral spasticity, and abnormalities on brain imaging that has material basis in homozygous or compound heterozygous mutation in the ACTL6B gene on chromosome 7q22.1.
Identifier: DOID:0112212
Synonyms: ACTL6B-RELATED RECESSIVE EPILEPSY; DECAM; DEE76; developmental delay, epileptic encephalopathy, cerebral atrophy, and abnormal myelination; developmental delay, epileptic endephalopathy, cerebral atrophy, and abnormal myelination; early infantile epileptic encephalopathy 76
Parent terms: is a early infantile epileptic encephalopathy; is a autosomal recessive disease; is a developmental and epileptic encephalopathy
